Gene set: telomerase
Species: Homo sapiens
Database: Harmonizome dataset GeneRIF Biological Term Annotations
Set type: biological term
Association: gene-biological term associations from literature-supported statements describing functions of genes
Measurement: association by literature curation

Genes (178):
ABCA3 ABO ACD ADA AKT1 ATF7IP ATM AURKA BCL2 BGLAP BIRC5 BMI1 BRCA1 CASP3 CCND1 CCNG2 CD28 CD44 CDC14A CDC14B CDKN1A CDKN1B CDKN2A CDKN2B CLPTM1L
CNOT12 COIL CPSF4 CTC1 CTCF CTNNB1 CXCL8 DHX36 DKC1 E2F1 EGF EGFR EHF ELAC2 EP300 EPO ERF ERG ESR1 ETS2 FADD FEN1 FGF2 G6PD GAPDH
GSK3B GSTM1 H3-4 HDAC1 HDAC8 HIF1A HMGA2 HMOX1 HNRNPA2B1 HSP90AA1 HSPA5 HSPA9 IFI16 IFNG IGF1 IGH IL15 IL1B IL6 IL7 IPO13 IPO7 IRF1 KAT5 KDR
KHDRBS3 KIT KLK3 KRAS KRT5 LAMTOR5 LGALS3BP MAD1L1 MAPK1 MAPK3 MAPK8 MCAM MCPH1 MEN1 MIR150 MIR21 MIR375 MIR498 MKI67 MOV10 MTOR MYC MYCBP NAT10 NEWENTRY
NFX1 NHP2 NMI NMT2 NOD2 NOP10 NR5A2 NUCLEOLIN NVL PARP3 PAX8 PCBP2 PCGF2 PIF1 PIK3CA PINX1 PITX1 PML POT1 PPP2CA PRKCA PROM1 PTGES3 PTK2B RAB9A
RAD21 RAD54L RB1 RBL2 RELA RPL3 RTE1 RTEL1 RUNX2 RUVBL1 RUVBL2 S100A8 SCYL1 SFTPC SHH SIRT1 SMAD3 SMG5 SMG6 SMN1 SP1 SP3 SP7 SSB STAT3
STN1 STUB1 TAL1 TEN1 TEP1 TERC TERF1 TERF2 TERT TGFB1 TINF2 TNF TNFSF10 TNIP1 TNKS TP53 TP63 TP73 TPP1 UBE3A UPF1 VEGFA WRAP53 WRN WT1
XRCC5 XRCC6 YWHAZ
